# Egfr agonists (EGFR-AG)

Organism: Drosophila melanogaster
Source: FlyBase gene groups

Members (4):
- vn (vein)
- spi (spitz)
- grk (gurken)
- Krn (Keren)

Identifier: FBgg0000959
Parent terms: subgroup of Receptor ligands (RLIG)
